# EPO Receptor Signaling(Mus musculus)

Organism: Mus musculus (genes given as human orthologs)
Source: Harmonizome dataset WikiPathways Pathways 2014
Set type: pathway

Genes (26):
AKT1 CISH EPO EPOR GRB2 IRS1 IRS2 JAK2 MAP2K1 MAP2K2 MAPK1 MAPK3 PDK1 PIK3CG PTPRC PTPRU RAF1 RASA1 SHC1 SOCS1 SOS1 SRC STAT1 STAT3 STAT5A
STAT5B

Link: http://www.wikipathways.org/instance/WP1249_r69099
